Gene set: ANETUMAB RAVTANSINE
Species: Homo sapiens
Database: Harmonizome dataset DGIdb Drug Targets 2026
Link: https://dgidb.org/results?searchType=drug&searchTerms=ANETUMAB RAVTANSINE
Set type: drug
Association: protein-drug associations by data aggregation and curation
Measurement: association by data aggregation

Genes (16):
MSLN, TUBA1C, TUBB2B, TUBA3E, TUBA3C, TUBB4A, TUBA4A, TUBB3, TUBB6, TUBB8, TUBA1B, TUBB4B, TUBA1A, TUBB2A, TUBB1, TUBB
